# CTCFL human tf ARCHS4 coexpression

Organism: Homo sapiens
Source: Enrichr library ARCHS4 TFs Coexp
Set type: genes whose expression correlates most with the named gene across public RNA-seq samples
Resource: http://amp.pharm.mssm.edu/archs4

Genes (299):
ABCA17P ABCA9 ABO ABRAXAS1 AC008072.1 AC024560.3 AC104131.1 AC156455.2 ACOT11 ACSM3 ADAM32 ADAMTS14 ADAMTSL3 ADAMTSL4 AIG1 AKR1B15 AL023806.1 AL354822.1 ALDH1A2 ALG11 ANKLE1 ANKRD20A19P ANKRD20A3P ANKRD20A8P AP002962.1
ARHGAP6 ASB3 ASB4 ASH2L ASPA ATXN3L B4GALNT2 BX004987.1 C12orf60 C2orf81 C2orf92 C4orf36 CAPS2 CCDC116 CCDC122 CCDC125 CCDC144A CCDC144NL CCDC169 CCDC30 CDC45 CECR7 CEP85 CFAP69 CFAP92
CHML CIZ1 CLIC2 CLN5 CMSS1 COL6A5 CPED1 CR1L CRKL CRYBB2P1 CSAG1 CT45A10 CT55 CTD-2554C21.2 CYB5R4 CYB5R5 CYP2F2P CYP46A1 DCAF16 DELEC1 DSCR4 DSCR8 DYNAP EFCAB12 EFCAB3
EFCAB5 EFCAB6 EPPIN ERVW-1 ESRRB F2RL3 FADS1 FAM178B FAM221A FAM228B FAM241A FAM47E FAR2P4 FBXO15 FGF13 FOXD4L5 FOXL2NB FRK GABRE GADL1 GAGE1 GAGE12F GAGE12G GAGE13 GAGE2A
GAGE2E GALR1 GART GATA1 GATAD1 GLIPR1L2 GPR137C GS1-600G8.4 GSTO2 GTF2IP7 GTSF1 GYG2P1 GYPA HBBP1 HBE1 HBG1 HBG2 HELB HEMGN HIC2 HK1 HLA-L HMGN1P18 HNRNPA1P54 HOXB9
HTN1 HTRA4 HYKK ICAM5 IGFL4 IGHVII-44-2 INO80C INTU KCNE4 KCNH2 KCNV1 KEL KIAA2012 KIF2C KIR3DX1 KMT5A LDHAL6CP LHFPL5 LINC02898 MAGEA12 MAGEA3 MAGEA6 MAGEA9B MAGEB1 MAGEB2
MAGEC1 MAGEC2 MAPK1 MCF2L2 MDC1 MEIOB MPP1 MRPS5 MSH5 MTCO1P1 MTCO3P39 MTHFR MTRFR MYLK3 NAA11 NARF NBPF4 NBPF6 NMU NOPCHAP1 NOSTRIN NPFFR1 NQO2 NUP214 NXNL2
OLA1P3 OR11A1 OR51B4 OR51B5 OR52D1 ORC1 PAGE1 PAGE5 PASD1 PATE4 PCDHA4 PDP2 PHF19 PI4KAP2 PIM1 PKD1L2 PKLR PLCD1 POTEC POTEE PPIL2 PPP5D1P PRAME PRDM7 PRKCB
PTPRVP PUS7L RBM28 RBM48P1 REDIC1 REXO1L1P RHAG RHOXF2 ROCK1P1 RP11-153M7.3 RP11-169L17.3 RP11-307A17.2 RP11-455G16.1 RP11-484L7.2 RP11-515E23.1 RP11-536C10.3 RP11-536P16.5 RP11-551L14.4 RP11-574M7.1 RP11-749H20.3 RP11-74M13.4 RP13-16H11.9 RP5-1000K24.2 RP5-1063M23.3 RPAP2
RPL23AP47 RPL23AP87 SAGE1 SCART1 SHC4 SHISA9 SKA1 SLC14A2 SLC22A25 SLC25A24P1 SLC25A24P2 SLC6A8 SLFN12L SNX18P2 SOD1P3 SPATA6L SRD5A1 SSX1 SSX2 SSX2B SSX3 SSX6P STARD8 STAT5A STIL
STK31 STK33 STRIP2 SYCP2L SZT2 TAF8 TAL1 TCAF2 TEX35 TEX9 TIGD1 TMC2 TMEM116 TMEM209 TMEM212 TMEM213 TMEM247 TOGARAM2 TOP3B TPH2 TPTE2P2 TPTEP1 TRAPPC3L TSPYL6 TTC7B
TUFMP1 UBAC1 UBBP4 UBE2L3 UFD1 VENTXP3 VWDE WDPCP WHAMMP3 WTIP XKR3 XRCC2 ZC3H11D ZDHHC15 ZNF333 ZNF37A ZNF37BP ZNF445 ZNF471 ZNF519 ZNF562 ZNF595 ZNF670-ZNF695 ZYG11A
